Organism: Homo sapiens
Source: Harmonizome dataset HMDB Metabolites of Enzymes
Set type: metabolite
Association: protein-metabolite associations by manual literature curation
Measurement: association by literature curation

Genes (34):
CES1, LPL, SLC27A1, CD36, APOA5, PNLIPRP2, APOA1, LIPF, PNLIPRP1, CEL, LIPA, APOC3, PNLIP, PNPLA3, APOB, CETP, PNPLA4, CPT1B, CPT2, MTTP, P4HB, MGLL, APOE, LIPG, MOGAT3,
LIPC, DGAT1, LIPE, PLB1, CPT1A, MOGAT1, MOGAT2, DGAT2, APOA4

Gene list: TG(18:1(9Z)/20:3(5Z,8Z,11Z)/20:3(5Z,8Z,11Z))
Link: http://www.hmdb.ca/metabolites/HMDB49943
